SMARCA1 (SNF2 related chromatin remodeling ATPase 1)
Homo sapiens, ChIP-Atlas target genes

Method: ChIP-seq peaks within 1 kb of the transcription start site, averaged over public experiments; at most 1,000 genes are listed

Genes ranked by mean peak score (12):
MTRNR2L2 RGPD2 RGPD1 MTRNR2L8 MTRNR2L9 HSPE1-MOB4 HSPE1 HSPD1 H2BC4 H2AC6 PON2 STAR
